Relations of Homo sapiens SCGB1A1 in curated interaction databases, through Pathway Commons

SCGB1A1 interacts with ACTA2 (IntAct/BioGRID) [PMID 28514442, 33961781]; ACTB (IntAct/BioGRID) [PMID 28514442]; AGRN (BioGRID) [PMID 29872149]; AQP6 (IntAct/BioGRID) [PMID 32296183]; BLK (IntAct/BioGRID) [PMID 28514442]; CUBN (BioGRID/HPRD) [PMID 11278724]; FN1 (IntAct/HPRD) [PMID 10470078, 18243143]; FOS (IntAct) [PMID 32814053]; GATM (IntAct) [PMID 32814053]; HSF1 (IntAct) [PMID 32814053]; LMBR1L (HPRD) [PMID 16423471]; LRP2 (BioGRID/HPRD) [PMID 11278724]; TMEM43 (IntAct/BioGRID) [PMID 32296183]; TRIM32 (IntAct/BioGRID) [PMID 21516116, 25416956, 31515488, 32296183].